Gene list: PMC3000367__F5
Species: Homo sapiens
Database: Harmonizome dataset PFOCR Pathway Figure Associations 2024
Description: Scalable Approach for Discovering Conserved Active Subnetworks across Species (Pathway Figure Optical Character Recognition, )
Study: PMC3000367
Link: https://pfocr.wikipathways.org/figures/PMC3000367__F5.html
Set type: pathway
Association: protein-pathway associations extracted from figures in published literature
Measurement: association by literature curation

Genes (25):
C3AR1, FOXF2, LCK, GLI1, GHRHR, CD47, CCNF, SIRPA, PLK2, MYBL2, LMNB1, PAX6, RARB, FCER1G, CD93, SOX2, CCNB1, FGF4, PTPRC, WNT5A, TUB, ZIC1, NANOG, GNG4, ZIC3
